Organism: Homo sapiens
Source: Harmonizome dataset NURSA Protein Complexes
Set type: protein complex
Association: protein-protein complex associations by identification of protein in complex recovered using IP-MS
Measurement: protein complex by immuno-precipitation followed by mass spectrometry

Genes (47):
- HSPA2 (heat shock protein family A (Hsp70) member 2)
- CDS1 (CDP-diacylglycerol synthase 1)
- TPR (translocated promoter region, nuclear basket protein)
- IPO11 (importin 11)
- C4B (complement C4B (Chido/Rodgers blood group))
- HSPA5 (heat shock protein family A (Hsp70) member 5)
- FLNA (filamin A)
- ATP2B1 (ATPase plasma membrane Ca2+ transporting 1)
- SERPINC1 (serpin family C member 1)
- HSPA4L (heat shock protein family A (Hsp70) member 4 like)
- IARS1 (isoleucyl-tRNA synthetase 1)
- HSPA1B (heat shock protein family A (Hsp70) member 1B)
- EEF1G (eukaryotic translation elongation factor 1 gamma)
- SSRP1 (structure specific recognition protein 1)
- HSP90AA1 (heat shock protein 90 alpha family class A member 1)
- LMNA (lamin A/C)
- UPP1 (uridine phosphorylase 1)
- GALNT5 (polypeptide N-acetylgalactosaminyltransferase 5)
- RAB5C (RAB5C, member RAS oncogene family)
- NPHP1 (nephrocystin 1)
- TUBB (tubulin beta class I)
- NPM1 (nucleophosmin 1)
- CZIB (CXXC motif containing zinc binding protein)
- GTF2I (general transcription factor IIi)
- CAND1 (cullin associated and neddylation dissociated 1)
- KLF4 (KLF transcription factor 4)
- DNAH7 (dynein axonemal heavy chain 7)
- FRMPD3 (FERM and PDZ domain containing 3)
- NUCLEOLIN (nucleolin multifunctional protein)
- GRID2 (glutamate ionotropic receptor delta type subunit 2)
- XRCC6 (X-ray repair cross complementing 6)
- CCNG1 (cyclin G1)
- TMEM273 (transmembrane protein 273)
- CCN2 (cellular communication network factor 2)
- EIF3C (eukaryotic translation initiation factor 3 subunit C)
- VWA5B1 (von Willebrand factor A domain containing 5B1)
- DSG1 (desmoglein 1)
- HELLS (helicase, lymphoid specific)
- HSPA6 (heat shock protein family A (Hsp70) member 6)
- DCD (dermcidin)
- JUP (junction plakoglobin)
- HSPA8 (heat shock protein family A (Hsp70) member 8)
- CBS (cystathionine beta-synthase)
- DDX17 (DEAD-box helicase 17)
- CDC6 (cell division cycle 6)
- RBSN (rabenosyn, RAB effector)
- MDC1 (mediator of DNA damage checkpoint 1)

Gene list: SC-28746 (HEY1)
